Organism: Macaca mulatta
Source: Gene Ontology annotations
Aspect: biological process
Evidence codes: IEA electronic annotation; ISS sequence or structural similarity

Genes annotated directly (4):
- PPM1F (protein phosphatase, Mg2+/Mn2+ dependent 1F): involved in, ISS
- FBP1 (fructose-bisphosphatase 1): involved in, IEA; ISS
- ADIPOQ (adiponectin, C1Q and collagen domain containing): involved in, IEA; ISS
- GAS6 (growth arrest specific 6): involved in, IEA; ISS

Genes annotated directly: involved in, IEA (15):
- ACER2 (alkaline ceramidase 2)
- ANKRD1 (ankyrin repeat domain 1)
- CERS1 (ceramide synthase 1)
- CRHBP (corticotropin releasing hormone binding protein)
- GPLD1 (glycosylphosphatidylinositol specific phospholipase D1)
- HTR1B (5-hydroxytryptamine receptor 1B)
- KCNH2 (potassium voltage-gated channel subfamily H member 2)
- KCNQ1 (potassium voltage-gated channel subfamily Q member 1)
- MRPS6 (mitochondrial ribosomal protein S6)
- MYC (MYC proto-oncogene, bHLH transcription factor)
- NKX3-1 (NK3 homeobox 1)
- PPM1E (protein phosphatase, Mg2+/Mn2+ dependent 1E)
- RBM22 (RNA binding motif protein 22)
- TP53 (tumor protein p53)
- WNK4 (WNK lysine deficient protein kinase 4)

Further genes annotated to more specific terms (72):
A0A1D5Q1A9, A0A5F7ZH34, A0A5F7ZNA4, A0A5F7ZXU2, AADAC, ABCB11, ABHD10, AHR, AHRR, AKR1C1, AOX1, ARNT, ARNT2, AS3MT, BPHL, CYP1A1, CYP1A2, CYP1B1, CYP1D1, CYP26A1, CYP26B1, CYP2A23, CYP2A24, CYP2A29, CYP2B6,
CYP2C18, CYP2C19, CYP2C76, CYP2C8, CYP2C9, CYP2C93, CYP2D6, CYP2E1, CYP2G2, CYP2J2, CYP2R1, CYP2S1, CYP2U1, CYP2W1, CYP3A43, CYP46A1, CYP4F11, DPYD, F6Z1B3, FMO2, FMO4, FMO5, GSTA3, GSTA4, GSTM2,
GSTM4, GSTO2, GSTP1, HEMK2, LOC114675607, LOC678688, LOC678691, LOC720405, NR1I2, NUDT15, PRKCE, RBBP9, RORA, S100A12, SULT1B1, SULT1C3, SULT1C4, SULT2A1, TPMT, UGT1A1, UGT2A3, UPP2

GO term: cellular response to xenobiotic stimulus
Any process that results in a change in state or activity of a cell (in terms of movement, secretion, enzyme production, gene expression, etc.) as a result of a stimulus from a xenobiotic, a compound foreign to the organism exposed to it. It may be synthesized by another organism (like ampicilin) or it can be a synthetic chemical.
Identifier: GO:0071466
Parent terms: is a response to xenobiotic stimulus; is a cellular response to chemical stimulus
Child terms with annotated genes: xenobiotic metabolic process (72)
